# Allan-Herndon-Dudley syndrome

Organism: Rattus norvegicus
Source: Alliance of Genome Resources disease annotations
Evidence codes: IEA electronic annotation

A syndrome that has material basis in mutation in the MCT8 gene on chromosome Xq13.

Associated genes (1):
- Slc16a2 (solute carrier family 16 member 2): implicated via orthology, IEA based on SLC16A2 (Hsa), Slc16a2 (Mmu), slc16a2 (Dre)

Identifier: DOID:0050631
Synonyms: AHDS; Allan-Herndon syndrome; MCT8 (SLC16A2)-specific thyroid hormone cell transporter deficiency; mental retardation and muscular atrophy; Monocarboxylate Transporter 8 (Mct8) Deficiency; Monocarboxylate transporter-8 deficiency
Parent terms: is a X-linked recessive disease; is a syndrome; is a muscular atrophy; is a Muscle Hypotonia; is a X-Linked Intellectual Developmental Disorders
